Relations of Homo sapiens CDH11 in curated interaction databases, through Pathway Commons

CDH11 interacts with AMOT (BioGRID) [PMID 25466890]; ATF7IP (BIND/IntAct) [PMID 15231748]; CDH2 (BioGRID/HPRD) [PMID 14625392]; CRK (IntAct) [PMID 17474147]; CTNNB1 (BioGRID/HPRD) [PMID 10029089, 18302981, 25466890]; CTNND1 (BioGRID) [PMID 25466890]; DYNLT3 (BioGRID) [PMID 35831314]; FBXO36 (BioGRID) [PMID 35831314]; FGFR1 (BioGRID) [PMID 18302981]; HYPK (BioGRID) [PMID 23272104]; MTNR1B (IntAct/BioGRID) [PMID 26514267]; PDGFRA (BioGRID) [PMID 30876808]; RAB3IP (BioGRID) [PMID 35831314]; RAD51 (BioGRID) [PMID 35831314].
CDH11 is in a complex with AMOT (CORUM) [PMID 25466890]; CTNNB1 (CORUM) [PMID 25466890]; CTNND1 (CORUM) [PMID 25466890].